histone H3S10 kinase activity (GO:0035175)
Mus musculus, miEAA, GO Annotations indirect mature

microRNAs (3):
- mmu-miR-3071-5p
- mmu-miR-30e-5p
- mmu-miR-760-5p
